Organism: Homo sapiens
Source: miEAA, GO Annotations indirect mature

microRNAs (17):
- hsa-miR-153-5p
- hsa-miR-4684-5p
- hsa-miR-6895-3p
- hsa-miR-361-3p
- hsa-miR-6818-3p
- hsa-let-7f-5p
- hsa-miR-10b-5p
- hsa-let-7a-5p
- hsa-miR-593-3p
- hsa-miR-3185
- hsa-miR-10a-5p
- hsa-miR-5699-3p
- hsa-miR-4421
- hsa-miR-339-5p
- hsa-miR-8060
- hsa-miR-6732-3p
- hsa-miR-548c-3p

microRNA set: cyclic-nucleotide-mediated signaling (GO:0019935)
